# EHMT2 (euchromatic histone lysine methyltransferase 2) (part 3 of 3)

Organism: Homo sapiens
Source: TFLink, small- and large-scale evidence

Targets, continued:
RANGRF, RAP1B, RAP1GAP, RAP1GDS1, RAP2C, RAPGEF1, RAPGEF2, RAPGEF4, RAPGEF5, RAPGEF6, RAPH1, RAPSN, RARA, RARB, RARS1, RARS2, RASA1, RASA2, RASAL2, RASD1, RASD2, RASGEF1C, RASGRP2, RASGRP3, RASIP1,
RASL10A, RASL11B, RASSF5, RASSF8, RAVER2, RB1, RBAK, RBAK-RBAKDN, RBBP4, RBBP5, RBBP8, RBBP9, RBCK1, RBFOX2, RBIS, RBL1, RBL2, RBM12, RBM14, RBM15, RBM15B, RBM19, RBM20, RBM22, RBM24,
RBM26, RBM27, RBM28, RBM33, RBM34, RBM39, RBM42, RBM45, RBM47, RBM48, RBM4B, RBM6, RBM7, RBMS1, RBMS3, RBMX2, RBMXL1, RBPJ, RBPJL, RBSN, RBX1, RC3H1, RC3H2, RCAN1, RCAN3,
RCBTB1, RCBTB2, RCC1, RCC1L, RCC2, RCCD1, RCE1, RCHY1, RCN1, RCN2, RCOR1, RCOR3, RDH10, RDH5, RECK, RECQL4, RECQL5, REEP1, REEP2, REEP3, REEP4, REG4, REL, RELA, RELL1,
RELL2, RELT, REP15, REPIN1, REPS1, REPS2, RER1, RERE, RERG, RERGL, RESF1, RESP18, REST, RETNLB, RETREG2, REV1, REV3L, REX1BD, REXO2, REXO4, RFC1, RFC2, RFC4, RFC5, RFESD,
RFFL, RFK, RFT1, RFX1, RFX2, RFX3, RFXANK, RGL1, RGL2, RGMA, RGMB, RGPD5, RGS12, RGS13, RGS16, RGS17, RGS19, RGS20, RGS22, RGS5, RGS7, RGS9, RGS9BP, RGSL1, RHBDD1,
RHBDD2, RHBDD3, RHBDF1, RHCE, RHEB, RHEX, RHNO1, RHOA, RHOBTB1, RHOBTB3, RHOF, RHOG, RHOT1, RHOT2, RHPN1, RIBC1, RIC8A, RIC8B, RICTOR, RIDA, RIF1, RIIAD1, RILP, RILPL2, RIMBP3,
RIMKLA, RIMOC1, RIMS1, RIMS2, RING1, RINT1, RIOK1, RIOK3, RIOX2, RIPK1, RIPK2, RIPOR2, RIT1, RITA1, RLF, RLIG1, RLIM, RMC1, RMDN1, RMDN2, RMDN3, RMI1, RMND1, RMND5B, RMP64,
RNASE11, RNASEH1, RNASEH2A, RNASEH2B, RNASEH2C, RNASEK, RNASEK-C17orf49, RNF103, RNF11, RNF114, RNF121, RNF123, RNF128, RNF130, RNF138, RNF139, RNF14, RNF141, RNF144B, RNF145, RNF149, RNF157, RNF166, RNF167, RNF168,
RNF169, RNF170, RNF180, RNF182, RNF185, RNF187, RNF19A, RNF19B, RNF2, RNF20, RNF207, RNF213, RNF215, RNF216, RNF217, RNF220, RNF32, RNF34, RNF38, RNF43, RNF5, RNF6, RNF7, RNFT1, RNFT2,
RNGTT, RNMT, RNPC3, RNPS1, RO60, ROBO2, ROBO3, ROCK1, ROCK2, ROM1, ROMO1, ROPN1L, ROR1, ROR2, RORA, RP2, RPA1, RPA2, RPA3, RPAP2, RPE, RPF1, RPGR, RPH3A, RPIA,
RPL10, RPL10A, RPL13, RPL13A, RPL15, RPL17, RPL17-C18orf32, RPL18, RPL18A, RPL19, RPL22, RPL24, RPL26, RPL27, RPL27A, RPL29, RPL3, RPL30, RPL32, RPL35, RPL35A, RPL36, RPL36A, RPL36A-HNRNPH2, RPL36AL,
RPL37, RPL38, RPL4, RPL41, RPL5, RPL6, RPL7A, RPL7L1, RPL8, RPL9, RPLP0, RPLP1, RPN1, RPN2, RPP14, RPP25, RPP25L, RPP30, RPP38, RPP40, RPRD1A, RPRD1B, RPRD2, RPRM, RPRML,
RPS11, RPS12, RPS13, RPS14, RPS15A, RPS16, RPS17, RPS18, RPS19, RPS19BP1, RPS2, RPS20, RPS21, RPS23, RPS24, RPS26, RPS27, RPS27L, RPS28, RPS3, RPS3A, RPS4X, RPS6, RPS6KA1, RPS6KA2,
RPS6KA5, RPS6KB1, RPS6KB2, RPS6KC1, RPS7, RPS9, RPSA, RPTOR, RPUSD3, RPUSD4, RRAGC, RRAGD, RRBP1, RRM1, RRM2B, RRN3, RRP1, RRP12, RRP15, RRP1B, RRP36, RRS1, RSAD1, RSBN1, RSBN1L,
RSF1, RSL1D1, RSL24D1, RSPH1, RSPH14, RSPH3, RSPH4A, RSPO1, RSPO2, RSPRY1, RSRC1, RSRC2, RSRP1, RTBDN, RTEL1, RTEL1-TNFRSF6B, RTF2, RTKN, RTKN2, RTL8A, RTL8B, RTL8C, RTN1, RTN3, RTN4,
RTN4R, RTTN, RUBCN, RUFY3, RUNDC1, RUNDC3A, RUNDC3B, RUNX2, RUNX3, RUSC1, RUSC2, RUSF1, RUVBL1, RUVBL2, RWDD1, RWDD3, RWDD4, RXFP1, RXFP3, RXRB, RXRG, RXYLT1, RYBP, RYR2, S100A10,
S100A11, S100A16, S100A4, S100PBP, SAAL1, SACK1B, SACK1D, SACM1L, SACS, SAE1, SAFB, SAFB2, SAMD10, SAMD11, SAMD12, SAMD13, SAMD3, SAMD4A, SAMD4B, SAMD8, SAMM50, SAMTOR, SANBR, SAP30, SAP30BP,
SAP30L, SAPCD2, SAR1A, SAR1B, SARAF, SARM1, SARS1, SART1, SART3, SASH1, SASS6, SAT1, SATB1, SATB2, SAXO1, SAXO2, SAXO6, SAYSD1, SBDS, SBF2, SBK1, SBNO1, SBNO2, SBSPON, SC5D,
SCAF4, SCAI, SCAMP1, SCAMP2, SCAMP4, SCAMP5, SCAP, SCAPER, SCARB1, SCARF1, SCD, SCEL, SCFD1, SCG2, SCG3, SCGN, SCLY, SCMH1, SCN2A, SCN4B, SCN8A, SCN9A, SCNM1, SCNN1B, SCOC,
SCP2, SCPEP1, SCRIB, SCRN2, SCRN3, SCRT1, SCUBE1, SCYL1, SCYL3, SDAD1, SDC2, SDC3, SDCBP, SDCCAG8, SDE2, SDF2, SDHA, SDHAF1, SDHAF2, SDHAF3, SDHAF4, SDHB, SDHD, SDK1, SDR39U1,
SDR42E1, SEC11A, SEC11C, SEC13, SEC14L1, SEC14L2, SEC14L4, SEC14L5, SEC16B, SEC22A, SEC22B, SEC22C, SEC23A, SEC23B, SEC23IP, SEC24A, SEC24B, SEC24C, SEC31A, SEC61A1, SEC61B, SEC61G, SEC63, SECISBP2, SECISBP2L,
SEH1L, SEL1L, SEL1L3, SELENBP1, SELENOF, SELENOH, SELENOI, SELENOM, SELENOO, SELENOS, SELENOT, SELENOW, SELL, SEM1, SEMA3A, SEMA3B, SEMA3C, SEMA3D, SEMA3E, SEMA4B, SEMA4D, SEMA4G, SEMA6A, SEMA6C, SEMA7A,
SENP1, SENP6, SENP7, SENP8, SEPHS1, SEPTIN10, SEPTIN11, SEPTIN2, SEPTIN5, SEPTIN7, SEPTIN9, SERAC1, SERBP1, SERGEF, SERINC2, SERINC5, SERP1, SERPINA10, SERPINB1, SERPINB6, SERPINE3, SERPINH1, SERPINI1, SERTAD1, SERTAD2,
SERTAD4, SERTM2, SESN1, SESN2, SESTD1, SET, SETBP1, SETD1A, SETD1B, SETD2, SETD3, SETD4, SETD5, SETD6, SETD7, SETD9, SETDB1, SETDB2, SETMAR, SEZ6, SEZ6L, SEZ6L2, SF1, SF3A1, SF3A3,
SF3B2, SF3B3, SF3B6, SFI1, SFPQ, SFR1, SFSWAP, SFT2D1, SFT2D3, SFTPC, SFXN2, SFXN3, SFXN5, SGCB, SGIP1, SGK3, SGMS1, SGMS2, SGO2, SGSM2, SGSM3, SH2B1, SH2D3C, SH2D5, SH3BGRL2,
SH3BP1, SH3BP5, SH3D19, SH3GL1, SH3GLB1, SH3KBP1, SH3PXD2A, SH3RF1, SH3TC2, SH3YL1, SHARPIN, SHC4, SHCBP1, SHISA2, SHISA3, SHISA5, SHISA8, SHISAL2B, SHKBP1, SHLD1, SHLD2, SHMT1, SHOC1, SHOC2, SHPK,
SHPRH, SHROOM3, SIAH1, SIDT1, SIDT2, SIGMAR1, SIK2, SIL1, SIMC1, SIN3A, SIN3B, SIPA1, SIPA1L1, SIPA1L3, SIRAL1, SIRAL2, SIRT1, SIRT2, SIRT3, SIRT4, SIRT6, SIVA1, SIX1, SIX2, SIX3,
SKA1, SKA2, SKA3, SKAP2, SKIC3, SKIC8, SKIDA1, SKIL, SKP1, SLAIN1, SLAMF7, SLAMF8, SLBP, SLC10A3, SLC10A7, SLC11A2, SLC12A1, SLC12A2, SLC12A4, SLC12A5, SLC12A6, SLC13A4, SLC14A2, SLC15A4, SLC16A1,
SLC16A10, SLC16A3, SLC16A5, SLC16A6, SLC17A3, SLC17A5, SLC17A6, SLC17A7, SLC17A9, SLC18B1, SLC19A1, SLC1A1, SLC1A3, SLC20A2, SLC22A11, SLC22A15, SLC22A16, SLC22A2, SLC22A23, SLC22A31, SLC22A4, SLC24A1, SLC24A4, SLC25A10, SLC25A11,
SLC25A12, SLC25A13, SLC25A14, SLC25A16, SLC25A19, SLC25A21, SLC25A22, SLC25A25, SLC25A26, SLC25A27, SLC25A28, SLC25A29, SLC25A3, SLC25A30, SLC25A32, SLC25A35, SLC25A36, SLC25A37, SLC25A39, SLC25A4, SLC25A42, SLC25A46, SLC25A48, SLC25A53, SLC26A2,
SLC26A7, SLC27A1, SLC27A3, SLC27A4, SLC27A5, SLC29A1, SLC2A1, SLC2A10, SLC2A11, SLC2A2, SLC2A4RG, SLC2A8, SLC2A9, SLC30A1, SLC30A4, SLC30A5, SLC30A6, SLC30A9, SLC31A1, SLC31A2, SLC33A1, SLC35A1, SLC35A2, SLC35A3, SLC35A4,
SLC35A5, SLC35B1, SLC35B2, SLC35B3, SLC35C1, SLC35D1, SLC35D4, SLC35E1, SLC35E2A, SLC35E2B, SLC35E3, SLC35F1, SLC35F2, SLC35F5, SLC35F6, SLC35G1, SLC35H1, SLC36A1, SLC37A3, SLC38A10, SLC38A12, SLC38A2, SLC38A4, SLC38A7, SLC38A9,
SLC39A1, SLC39A11, SLC39A12, SLC39A13, SLC39A3, SLC39A4, SLC39A6, SLC39A7, SLC39A9, SLC3A2, SLC40A1, SLC41A1, SLC41A2, SLC41A3, SLC44A1, SLC44A2, SLC44A3, SLC46A1, SLC46A3, SLC49A4, SLC4A11, SLC4A1AP, SLC4A2, SLC4A3, SLC4A4,
SLC4A7, SLC4A8, SLC50A1, SLC52A2, SLC52A3, SLC5A6, SLC61A1, SLC66A1, SLC66A3, SLC67A1, SLC67A2, SLC68A1, SLC6A15, SLC6A5, SLC6A6, SLC71A2, SLC71A3P, SLC7A6, SLC7A6OS, SLC7A7, SLC7A8, SLC8A1, SLC8A2, SLC8B1, SLC9A6,
SLC9A7, SLC9A8, SLC9B1, SLC9B2, SLC9D1, SLCO5A1, SLF1, SLF2, SLIRP-OT1, SLITRK1, SLITRK3, SLITRK5, SLK, SLMAP, SLTM, SLU7, SLX9, SMAD1, SMAD2, SMAD4, SMAD5, SMAD9, SMAGP, SMAP1, SMAP2,
SMARCA1, SMARCA2, SMARCA4, SMARCAL1, SMARCD1, SMARCD2, SMARCD3, SMARCE1, SMC1A, SMC3, SMC4, SMC5, SMC6, SMCHD1, SMCR8, SMDT1, SMG1, SMG6, SMG7, SMG8, SMIM10L1, SMIM12, SMIM14, SMIM15, SMIM19,
SMIM26, SMIM28, SMIM30, SMIM7, SMIM8, SMLR1, SMNDC1, SMO, SMOX, SMPD1, SMPD2, SMPD3, SMPDL3A, SMPDL3B, SMTN, SMTNL2, SMUG1, SMURF2, SMYD3, SMYD4, SNAI1, SNAI3, SNAP23, SNAP25, SNAP29,
SNAP47, SNAP91, SNAPC3, SNAPC4, SNAPC5, SNAPIN, SNCA, SNCAIP, SND1, SNED1, SNF8, SNPH, SNRK, SNRNP200, SNRNP27, SNRNP35, SNRNP40, SNRNP48, SNRPA1, SNRPB, SNRPB2, SNRPD1, SNRPD3, SNRPE, SNRPF,
SNRPN, SNTG1, SNTN, SNU13, SNUPN, SNURF, SNW1, SNX1, SNX11, SNX12, SNX13, SNX15, SNX16, SNX18, SNX19, SNX2, SNX21, SNX24, SNX25, SNX27, SNX29, SNX3, SNX30, SNX32, SNX5,
SNX7, SNX8, SNX9, SOCS1, SOCS4, SOCS5, SOCS6, SOCS7, SOD1, SOD2, SOHLH2, SON, SORBS1, SORBS2, SORL1, SORT1, SOS1, SOS2, SOSTDC1, SOWAHC, SOX13, SOX18, SOX6, SOX7, SOX8,
SOX9, SP1, SP110, SP140, SP2, SP3, SP4, SP5, SP8, SPACA9, SPAG1, SPAG16, SPAG17, SPAG4, SPAG5, SPAG7, SPAG9, SPAM1, SPANXB1, SPART, SPAST, SPATA1, SPATA17, SPATA2, SPATA24,
SPATA33, SPATA6, SPATA7, SPATC1L, SPATS2, SPATS2L, SPC24, SPCS1, SPCS2, SPCS3, SPECC1, SPECC1L, SPEG, SPEN, SPG11, SPG7, SPHK1, SPHK2, SPIDR, SPIN2B, SPINK2, SPINT1, SPINT2, SPIRE1, SPIRE2,
SPMIP4, SPNS1, SPOCK1, SPOCK2, SPOCK3, SPOP, SPPL2A, SPPL2B, SPPL3, SPR, SPRED2, SPRING, SPRR3, SPRTN, SPRY1, SPRY2, SPRY3, SPRYD3, SPRYD4, SPRYD7, SPSB1, SPSB3, SPTA1, SPTBN4, SPTLC1,
SPTSSA, SPTY2D1, SQLE, SQSTM1, SRA1, SRBD1, SRC, SRCIN1, SRD5A1, SRD5A3, SREBF2, SREK1, SREK1IP1, SRFBP1, SRGAP1, SRGAP3, SRI, SRP19, SRP54, SRP68, SRP9, SRPK1, SRPK2, SRPRA, SRR,
SRRD, SRRM1, SRRM2, SRRM3, SRRM5, SRRT, SRSF1, SRSF10, SRSF11, SRSF2, SRSF3, SRSF4, SRSF6, SRSF7, SRSF9, SRXN1, SS18, SS18L1, SSB, SSBP1, SSBP2, SSC4D, SSH2, SSNA1, SSR1,
SSR3, SSR4, SSRP1, SSTR2, SSTR5, SSU72, ST13, ST18, ST3GAL2, ST3GAL3, ST3GAL5, ST3GAL6, ST6GAL2, ST6GALNAC2, ST6GALNAC3, ST6GALNAC5, ST6GALNAC6, ST7, ST7L, ST8SIA1, ST8SIA2, ST8SIA5, STAG2, STAM, STAM2,
STAMBP, STAP2, STARD10, STARD13, STARD3, STARD3NL, STARD4, STARD5, STARD6, STARD7, STAT1, STAT3, STAT6, STAU1, STC2, STEAP1, STEAP1B, STEAP3, STEEP1, STIL, STIM1, STIM2, STIP1, STK11IP, STK16,
STK17A, STK17B, STK24, STK25, STK3, STK31, STK32A, STK32B, STK32C, STK33, STK35, STK36, STK38, STK38L, STK4, STK40, STKLD1, STMN1, STMN2, STMN3, STMP1, STN1, STOML1, STOML2, STON1,
STON2, STOX1, STPG1, STPG4, STRADA, STRADB, STRBP, STRIP1, STRIP2, STRN, STRN3, STRN4, STT3A, STT3B, STX11, STX12, STX16, STX16-NPEPL1, STX17, STX18, STX1B, STX3, STX4, STX6, STX7,
STX8, STXBP2, STXBP3, STXBP4, STXBP5L, STYK1, STYXL1, SUB1, SUCLA2, SUCLG1, SUCLG2, SUCO, SUFU, SUGCT, SUGP1, SUMF1, SUMO3, SUMO4, SUN2, SUN3, SUOX, SUPT16H, SUPT3H, SUPT4H1, SUPT5H,
SUPT6H, SUPT7L, SUPV3L1, SURF4, SUSD4, SUV39H1, SUV39H2, SVBP, SVEP1, SVIL, SVIP, SVOP, SWAP70, SWI5, SWSAP1, SYAP1, SYBU, SYCE2, SYCE3, SYCP1, SYCP2L, SYMPK, SYN1, SYN3, SYNCRIP,
SYNDIG1, SYNDIG1L, SYNE1, SYNGAP1, SYNGR2, SYNJ1, SYNJ2, SYNM, SYNPR, SYNRG, SYP, SYPL1, SYPL2, SYS1, SYS1-DBNDD2, SYT1, SYT11, SYT12, SYT14, SYT17, SYT2, SYT3, SYT5, SYT6, SYT7,
SYTL1, SYTL2, SYVN1, SZRD1, TAB1, TAB2, TAB3, TACC1, TACO1, TADA3, TAF12, TAF13, TAF15, TAF1A, TAF1B, TAF1C, TAF1D, TAF2, TAF3, TAF4, TAF4B, TAF5, TAF5L, TAF6L, TAF7,
TAF7L, TAF8, TAF9, TAFA1, TAFA2, TAFAZZIN, TALDO1, TANC2, TANGO2, TANGO6, TANK, TAOK1, TAOK2, TAOK3, TAP1, TAP2, TAPT1, TARBP1, TARBP2, TARDBP, TARS2, TARS3, TAS1R1, TAS2R14, TASOR,
TASOR2, TATDN1, TATDN2, TATDN3, TBC1D1, TBC1D10B, TBC1D12, TBC1D13, TBC1D14, TBC1D16, TBC1D19, TBC1D2, TBC1D20, TBC1D22A, TBC1D22B, TBC1D23, TBC1D2B, TBC1D30, TBC1D31, TBC1D4, TBC1D5, TBC1D7, TBC1D8B, TBC1D9, TBCB,
TBCCD1, TBCD, TBCE, TBCEL, TBCK, TBK1, TBL1XR1, TBL2, TBL3, TBPL1, TBX1, TBX15, TBX18, TBX2, TBX4, TBX6, TBXAS1, TCAF1, TCAIM, TCEA1, TCEA2, TCEAL1, TCEAL3, TCEAL4, TCEAL5,
TCEAL8, TCEAL9, TCERG1, TCF12, TCF25, TCF3, TCF4, TCF7L1, TCF7L2, TCHP, TCIRG1, TCP1, TCP11L1, TCP11L2, TCTA, TCTN1, TCTN3, TDG, TDO2, TDP1, TDP2, TDRD7, TDRKH, TDRP, TEAD1,
TEAD2, TECPR1, TECPR2, TECR, TEDC1, TEDC2, TEF, TEFM, TEKT2, TEKT3, TELO2, TEN1, TENM2, TENM3, TENT4B, TENT5A, TENT5C, TEPSIN, TERF1, TERF2, TERF2IP, TES, TESK1, TESK2, TESMIN,
TET3, TEX14, TEX2, TEX264, TEX38, TEX48, TEX51, TFAM, TFAP2A, TFAP2C, TFCP2, TFDP1, TFDP2, TFEB, TFG, TFIP11, TFPT, TFRC, TGDS, TGFA, TGFB1I1, TGFBR1, TGFBR2, TGFBR3, TGFBRAP1,
TGIF1, TGOLN2, TGS1, THADA, THAP1, THAP10, THAP11, THAP12, THAP2, THAP3, THAP5, THAP6, THAP7, THAP9, THBS1, THBS3, THBS4, THEM4, THEM6, THEMIS, THEMIS2, THG1L, THNSL1, THOC2, THOC5,
THOC6, THOC7, THOP1, THRAP3, THSD1, THSD7A, THTPA, THUMPD1, THUMPD2, THUMPD3, THYN1, TIAL1, TIAM1, TIAM2, TICAM2, TIFA, TIGD1, TIGD3, TIGD5, TIGD6, TIGD7, TIMCC, TIMM10, TIMM17B, TIMM21,
TIMM22, TIMM29, TIMM50, TIMM8B, TIMM9, TIMMDC1, TIMP3, TINCR, TIPARP, TIPE1, TIPIN, TIPRL, TIRAP, TJAP1, TJP1, TJP2, TJP3, TK1, TK2, TKT, TLCD3B, TLCD4, TLCD5, TLE1, TLE4,
TLE6, TLL2, TLN1, TLN2, TLNRD1, TLR5, TM2D1, TM2D2, TM2D3, TM4SF1, TM4SF4, TM6SF1, TM7SF2, TM9SF1, TM9SF3, TM9SF4, TMA16, TMA7, TMBIM1, TMBIM4, TMBIM6, TMC5, TMC6, TMC7, TMCC1,
TMCC2, TMCO1, TMCO4, TMED10, TMED2, TMED3, TMED4, TMED5, TMED7, TMED9, TMEM100, TMEM101, TMEM105, TMEM106B, TMEM108, TMEM115, TMEM116, TMEM117, TMEM120B, TMEM123, TMEM126B, TMEM127, TMEM128, TMEM131, TMEM131L,
TMEM132A, TMEM132B, TMEM134, TMEM135, TMEM138, TMEM144, TMEM145, TMEM14EP, TMEM150A, TMEM158, TMEM160, TMEM167A, TMEM167B, TMEM168, TMEM169, TMEM170A, TMEM175, TMEM177, TMEM179, TMEM179B, TMEM18, TMEM181, TMEM182, TMEM184B, TMEM184C,
TMEM185B, TMEM186, TMEM192, TMEM196, TMEM198, TMEM200A, TMEM203, TMEM214, TMEM217, TMEM218, TMEM219, TMEM221, TMEM222, TMEM223, TMEM230, TMEM232, TMEM237, TMEM238L, TMEM242, TMEM243, TMEM248, TMEM25, TMEM250, TMEM255A, TMEM255B,
TMEM258, TMEM259, TMEM260, TMEM263, TMEM266, TMEM267, TMEM268, TMEM271, TMEM272, TMEM33, TMEM35B, TMEM37, TMEM38A, TMEM39A, TMEM39B, TMEM41A, TMEM42, TMEM44, TMEM45A, TMEM50A, TMEM50B, TMEM51, TMEM52, TMEM53, TMEM59L,
TMEM60, TMEM62, TMEM63A, TMEM63B, TMEM63C, TMEM64, TMEM65, TMEM68, TMEM69, TMEM70, TMEM80, TMEM87A, TMEM87B, TMEM8B, TMEM94, TMEM9B, TMLHE, TMPPE, TMSB15A, TMSB15B, TMT1B, TMTC1, TMTC2, TMTC4, TMX1,
TMX2, TMX3, TMX4, TNFAIP3, TNFRSF10C, TNFRSF10D, TNFSF10, TNFSF4, TNFSF9, TNIK, TNIP2, TNIP3, TNK2, TNKS, TNNC2, TNNI2, TNNI3K, TNNT1, TNPO1, TNPO3, TNRC18, TNRC6A, TNRC6B, TNRC6C, TNS1,
TOB1, TOB2, TOE1, TOGARAM1, TOM1, TOM1L2, TOMM20, TOMM20L, TOMM22, TOMM40L, TOP1MT, TOP2B, TOP3A, TOP3B, TOPAZ1, TOPBP1, TOR1A, TOR1AIP1, TOR1AIP2, TOR1B, TOR3A, TOR4A, TOX2, TOX3, TOX4,
TP53BP1, TP53BP2, TP53I11, TP53I13, TP53I3, TP53INP2, TP73, TPBGL, TPCN1, TPCN2, TPD52, TPGS1, TPGS2, TPH2, TPK1, TPM1, TPM2, TPM3, TPM4, TPMT, TPP1, TPP2, TPPP3, TPR, TPRG1L,
TPRKB, TPRN, TPST2, TPT1, TRA2B, TRAF2, TRAF3IP3, TRAF6, TRAFD1, TRAJ32, TRAK1, TRAK2, TRAM1, TRAM2, TRAP1, TRAPPC1, TRAPPC10, TRAPPC11, TRAPPC12, TRAPPC14, TRAPPC2, TRAPPC2B, TRAPPC2L, TRAPPC3, TRAPPC5,
TRAPPC6A, TRAPPC6B, TRAPPC8, TRAPPC9, TRAV12-1, TRAV22, TRAV30, TRBV23-1, TRBV7-7, TRBV7-9, TRDMT1, TRDN, TREH, TREX1, TRGV8, TRIAP1, TRIB1, TRIB2, TRIB3, TRIM11, TRIM16, TRIM2, TRIM24, TRIM25, TRIM26,
TRIM27, TRIM28, TRIM3, TRIM32, TRIM33, TRIM35, TRIM36, TRIM37, TRIM39, TRIM4, TRIM41, TRIM44, TRIM45, TRIM59, TRIM62, TRIM67, TRIM69, TRIM7, TRIM8, TRIM9, TRIO, TRIOBP, TRIP10, TRIP4, TRIQK,
TRIR, TRMO, TRMT1, TRMT10A, TRMT10C, TRMT13, TRMT2A, TRMT44, TRMT61B, TRMT9B, TRMU, TRNAU1AP, TRNP1, TRNT1, TRO, TROAP, TRPC1, TRPC7, TRPM3, TRPM4, TRPM7, TRPS1, TRUB1, TSACC, TSC1,
TSC2, TSC22D1, TSC22D2, TSC22D3, TSC22D4, TSEN15, TSEN54, TSFM, TSHZ1, TSKU, TSLIG1, TSLIG2, TSLIG3A, TSLIG3B, TSLIG3C, TSLP, TSN, TSNAX, TSNAX-DISC1, TSNAXIP1, TSPAN10, TSPAN12, TSPAN13, TSPAN14, TSPAN15,
TSPAN18, TSPAN19, TSPAN3, TSPAN33, TSPAN4, TSPAN6, TSPAN7, TSPAN8, TSPAN9, TSPYL1, TSR1, TSR3, TSSC4, TSSK3, TSSK6, TST, TSTD1, TSTD3P, TTBK1, TTBK2, TTC12, TTC13, TTC14, TTC16, TTC17,
TTC19, TTC21A, TTC23, TTC23L, TTC28, TTC3, TTC32, TTC38, TTC39C, TTC4, TTC5, TTC7A, TTC7B, TTC8, TTC9, TTC9B, TTI1, TTK, TTLL1, TTLL11, TTLL12, TTLL13, TTLL4, TTLL5, TTLL7,
TTLL9, TTN, TTPAL, TTYH1, TTYH2, TTYH3, TUB, TUBA1C, TUBA4A, TUBB2A, TUBB4B, TUBB8, TUBD1, TUBE1, TUBG2, TUBGCP2, TUBGCP3, TUBGCP4, TUBGCP5, TUBGCP6, TUFM, TULP3, TUSC1, TUT1, TUT4,
TUT7, TVP23B, TWF1, TWNK, TWSG1, TXLNA, TXLNB, TXN2, TXNDC11, TXNDC12, TXNDC15, TXNDC16, TXNDC17, TXNDC5, TXNDC9, TXNIP, TXNL1, TXNL4A, TXNRD2, TYRO3, TYW2, TYW3, TYW5, TZMP1, U2AF2,
U2SURP, UACA, UAP1, UAP1L1, UBA2, UBA3, UBA5, UBA52, UBA6, UBAC2, UBALD1, UBAP1, UBAP2L, UBASH3B, UBB, UBC, UBE2A, UBE2B, UBE2C, UBE2E1, UBE2E2, UBE2E3, UBE2F, UBE2F-SCLY, UBE2G1,
UBE2H, UBE2I, UBE2K, UBE2L3, UBE2L5, UBE2L6, UBE2N, UBE2O, UBE2Q1, UBE2Q2, UBE2QL1, UBE2R2, UBE2S, UBE2U, UBE2V1, UBE2V2, UBE2W, UBE2Z, UBE3A, UBE3B, UBE3D, UBE4A, UBE4B, UBFD1, UBIAD1,
UBL7, UBLCP1, UBN2, UBOX5, UBP1, UBQLN4, UBR2, UBR3, UBR4, UBR5, UBTD1, UBTD2, UBTF, UBXN2A, UBXN2B, UBXN4, UBXN8, UCHL3, UCHL5, UCK1, UCKL1, UCN, UCP2, UFC1, UFD1,
UFM1, UFSP2, UGCG, UGGT1, UGGT2, UGP2, UGT1A10, UGT8, UHMK1, UHRF2, UIMC1, ULBP1, ULBP3, ULK1, ULK3, ULK4, UMAD1, UMOD, UMPS, UNC119, UNC13A, UNC50, UNC5A, UNC5B, UNC80,
UNK, UNKL, UPF2, UPF3A, UPK3B, UPK3BL1, UPP1, UPP2, UQCC1, UQCC2, UQCC4, UQCC5, UQCC6, UQCR11, UQCRC1, UQCRC2, UQCRH, URB1, URB2, URGCP, URGCP-MRPS24, URI1, UROD, UROS, USB1,
USE1, USF1, USF3, USH1G, USP1, USP10, USP11, USP12, USP14, USP15, USP17L23, USP17L24, USP19, USP2, USP20, USP21, USP22, USP24, USP25, USP3, USP30, USP31, USP32, USP33, USP34,
USP35, USP36, USP37, USP39, USP4, USP40, USP42, USP44, USP48, USP49, USP5, USP53, USP54, USP6NL, USP7, USP8, USP9X, USPL1, UTP15, UTP18, UTP23, UTP3, UTP4, UTRN, UVRAG,
VAC14, VAMP1, VAMP3, VAMP4, VAMP7, VAPB, VARS1, VARS2, VAT1, VAV2, VAV3, VCAM1, VCAN, VCF1, VCP, VCPIP1, VCPKMT, VDAC1, VDAC2, VDAC3, VEPH1, VGF, VGLL3, VILL, VIM,
VIP, VIPAS39, VIPR1, VIT, VKORC1, VKORC1L1, VLDLR, VMA12, VMA21, VMA22, VMAC, VMP1, VNN3P, VOPP1, VPS11, VPS13A, VPS13B, VPS13C, VPS13D, VPS16, VPS18, VPS25, VPS26A, VPS26C, VPS28,
VPS29, VPS33A, VPS33B, VPS35, VPS36, VPS37B, VPS37D, VPS39, VPS45, VPS4A, VPS50, VPS51, VPS52, VPS53, VPS72, VPS8, VPS9D1, VRK2, VRK3, VRTN, VSIG1, VSIG10, VSIG8, VSIR, VSTM2A,
VSTM2L, VTA1, VTI1A, VTI1B, VTN, VWA5B2, VWA7, VWA8, VWC2L, WAPL, WARS1, WARS2, WASF1, WASF2, WASF3, WASHC2A, WASHC2C, WASHC3, WASHC4, WASHC5, WASL, WBP1, WBP11, WBP1L, WBP2,
WBP4, WDFY3, WDHD1, WDPCP, WDR11, WDR12, WDR17, WDR18, WDR20, WDR24, WDR25, WDR26, WDR27, WDR31, WDR33, WDR35, WDR36, WDR37, WDR4, WDR41, WDR43, WDR44, WDR45, WDR45B, WDR47,
WDR48, WDR54, WDR55, WDR64, WDR70, WDR73, WDR75, WDR77, WDR81, WDR82, WDR83, WDR83OS, WDR87, WDR89, WDR91, WDSUB1, WDTC1, WEE1, WEE2, WFDC3, WFDC8, WFS1, WHAMM, WHR1, WIPF1,
WIPF2, WIPI1, WIPI2, WIZ, WNK1, WNT10A, WNT10B, WNT11, WNT5A, WNT9A, WRAP53, WRAP73, WSB2, WSCD2, WTAP, WTIP, WWOX, WWP1, WWP2, WWTR1, XAB2, XG, XIAP, XKR6, XKR7,
XKR9, XPC, XPNPEP3, XPO1, XPO4, XPO5, XPO6, XPO7, XRCC1, XRCC2, XRCC3, XRCC4, XRCC5, XRCC6, XRN1, XRN2, XRRA1, XTBD1, XXYLT1, XYLB, XYLT2, YAE1, YAF2, YAP1, YARS1,
YBEY, YBX1, YBX3, YEATS2, YEATS4, YIF1A, YIF1B, YIPF1, YIPF2, YIPF3, YIPF4, YIPF5, YIPF6, YJU2, YJU2B, YKT6, YLPM1, YME1L1, YPEL2, YPEL3, YPEL5, YRDC, YTHDC2, YTHDF1, YTHDF3,
YWHAH, YWHAQ, YWHAZ, YY1AP1, ZAR1L, ZBBX, ZBED11, ZBED4, ZBED5, ZBED8, ZBED8L, ZBTB1, ZBTB10, ZBTB11, ZBTB12, ZBTB14, ZBTB17, ZBTB18, ZBTB2, ZBTB20, ZBTB21, ZBTB24, ZBTB26, ZBTB3, ZBTB32,
ZBTB35, ZBTB37, ZBTB38, ZBTB39, ZBTB4, ZBTB40, ZBTB41, ZBTB43, ZBTB45, ZBTB48, ZBTB49, ZBTB6, ZBTB7A, ZBTB7B, ZBTB8A, ZBTB8B, ZBTB9, ZC2HC1A, ZC2HC1C, ZC3H12C, ZC3H14, ZC3H15, ZC3H18, ZC3H3, ZC3H4,
ZC3H6, ZC3H7A, ZC3H8, ZC3HAV1, ZC3HAV1L, ZC3HC1, ZC4H2, ZCCHC14, ZCCHC17, ZCCHC2, ZCCHC24, ZCCHC4, ZCCHC8, ZCWPW2, ZDBF2, ZDHHC1, ZDHHC13, ZDHHC17, ZDHHC18, ZDHHC2, ZDHHC24, ZDHHC4, ZDHHC6, ZDHHC7, ZDHHC8,
ZDHHC9, ZER1, ZFAND1, ZFAND2A, ZFAND2B, ZFAND3, ZFAND5, ZFAND6, ZFAT, ZFC3H1, ZFHX2, ZFHX3, ZFP14, ZFP36L1, ZFP36L2, ZFP37, ZFP41, ZFP62, ZFP69B, ZFPM2, ZFR, ZFR2, ZFYVE1, ZFYVE19, ZFYVE21,
ZFYVE26, ZFYVE28, ZGRF1, ZHX1, ZHX1-C8orf76, ZHX3, ZIC1, ZIC3, ZIC4, ZKSCAN1, ZKSCAN2, ZKSCAN4, ZKSCAN8, ZMAT1, ZMAT3, ZMIZ1, ZMPSTE24, ZMYM1, ZMYM2, ZMYM3, ZMYM4, ZMYM5, ZMYM6, ZMYND11, ZMYND12,
ZMYND19, ZNF10, ZNF100, ZNF101, ZNF106, ZNF12, ZNF133, ZNF134, ZNF135, ZNF141, ZNF143, ZNF148, ZNF16, ZNF160, ZNF165, ZNF174, ZNF175, ZNF177, ZNF18, ZNF180, ZNF184, ZNF189, ZNF195, ZNF197, ZNF2,
ZNF200, ZNF202, ZNF211, ZNF212, ZNF213, ZNF219, ZNF221, ZNF223, ZNF227, ZNF23, ZNF232, ZNF236, ZNF24, ZNF248, ZNF250, ZNF251, ZNF260, ZNF264, ZNF267, ZNF268, ZNF274, ZNF276, ZNF277, ZNF280D, ZNF281,
ZNF283, ZNF284, ZNF286A, ZNF292, ZNF3, ZNF300, ZNF302, ZNF316, ZNF319, ZNF32, ZNF324, ZNF324B, ZNF326, ZNF329, ZNF331, ZNF333, ZNF335, ZNF337, ZNF34, ZNF341, ZNF346, ZNF35, ZNF350, ZNF354A, ZNF354C,
ZNF362, ZNF365, ZNF367, ZNF383, ZNF384, ZNF385A, ZNF385B, ZNF385C, ZNF391, ZNF394, ZNF395, ZNF396, ZNF397, ZNF398, ZNF404, ZNF407, ZNF408, ZNF410, ZNF419, ZNF420, ZNF425, ZNF430, ZNF431, ZNF432, ZNF436,
ZNF440, ZNF441, ZNF443, ZNF446, ZNF449, ZNF45, ZNF451, ZNF471, ZNF473, ZNF48, ZNF483, ZNF484, ZNF487, ZNF488, ZNF493, ZNF497, ZNF500, ZNF507, ZNF511, ZNF511-PRAP1, ZNF512, ZNF514, ZNF517, ZNF518A, ZNF519,
ZNF521, ZNF527, ZNF529, ZNF530, ZNF544, ZNF546, ZNF547, ZNF548, ZNF549, ZNF551, ZNF554, ZNF555, ZNF558, ZNF559, ZNF561, ZNF564, ZNF566, ZNF568, ZNF569, ZNF57, ZNF570, ZNF574, ZNF576, ZNF579, ZNF580,
ZNF581, ZNF582, ZNF584, ZNF585A, ZNF585B, ZNF593, ZNF594, ZNF595, ZNF596, ZNF605, ZNF606, ZNF609, ZNF613, ZNF621, ZNF623, ZNF624, ZNF625, ZNF625-ZNF20, ZNF627, ZNF638, ZNF639, ZNF641, ZNF644, ZNF646, ZNF652,
ZNF654, ZNF655, ZNF668, ZNF669, ZNF671, ZNF672, ZNF675, ZNF677, ZNF678, ZNF684, ZNF687, ZNF689, ZNF691, ZNF692, ZNF695, ZNF696, ZNF697, ZNF7, ZNF70, ZNF703, ZNF706, ZNF707, ZNF709, ZNF711, ZNF714,
ZNF717, ZNF721, ZNF724, ZNF730, ZNF74, ZNF740, ZNF746, ZNF747, ZNF75A, ZNF75D, ZNF76, ZNF765, ZNF768, ZNF77, ZNF770, ZNF771, ZNF772, ZNF775, ZNF776, ZNF778, ZNF784, ZNF785, ZNF786, ZNF789, ZNF79,
ZNF799, ZNF800, ZNF804A, ZNF808, ZNF821, ZNF823, ZNF827, ZNF829, ZNF830, ZNF837, ZNF839, ZNF841, ZNF843, ZNF846, ZNF865, ZNF891, ZNF91, ZNF92, ZNFX1, ZNHIT1, ZNHIT3, ZPLD1, ZRANB2, ZRANB3, ZSCAN12,
ZSCAN2, ZSCAN21, ZSCAN23, ZSCAN25, ZSCAN26, ZSCAN29, ZSCAN30, ZSCAN32, ZSCAN9, ZSWIM1, ZSWIM2, ZSWIM3, ZSWIM4, ZSWIM6, ZSWIM7, ZSWIM8, ZSWIM9, ZW10, ZWILCH, ZWINT, ZXDC, ZYG11B, ZYX, ZZEF1, ZZZ3
